indoprofen CTD 00006148
Homo sapiens, Enrichr library DSigDB

Set type: genes related to a drug: targets, kinase assay hits, perturbation signatures and literature links
Resource: http://tanlab.ucdenver.edu/DSigDB/DSigDBv1.0/

Genes (25):
- ABCB1 (ATP binding cassette subfamily B member 1)
- AHR (aryl hydrocarbon receptor)
- CASP3 (caspase 3)
- CHRM4 (cholinergic receptor muscarinic 4)
- CYP19A1 (cytochrome P450 family 19 subfamily A member 1)
- ESR1 (estrogen receptor 1)
- GLP1R (glucagon like peptide 1 receptor)
- HSP90AA1 (heat shock protein 90 alpha family class A member 1)
- HTT (huntingtin)
- NFKB1 (nuclear factor kappa B subunit 1)
- NFKB2 (nuclear factor kappa B subunit 2)
- NPC1 (NPC intracellular cholesterol transporter 1)
- RAB9A (RAB9A, member RAS oncogene family)
- RELA (RELA proto-oncogene, NF-kB subunit)
- SENP6 (SUMO specific peptidase 6)
- SENP7 (SUMO specific peptidase 7)
- SENP8 (SUMO peptidase family member, NEDD8 specific)
- SMN1 (survival of motor neuron 1, telomeric)
- SMN2 (survival of motor neuron 2, centromeric)
- STAT1 (signal transducer and activator of transcription 1)
- TP53 (tumor protein p53)
- UGT1A10 (UDP glucuronosyltransferase family 1 member A10)
- UGT1A3 (UDP glucuronosyltransferase family 1 member A3)
- UGT1A7 (UDP glucuronosyltransferase family 1 member A7)
- UGT1A8 (UDP glucuronosyltransferase family 1 member A8)
